Antley Bixler syndrome
Homo sapiens, Enrichr library Rare Diseases GeneRIF ARCHS4 Predictions

Set type: genes associated with a disease
Resource: https://www.ncbi.nlm.nih.gov/gene/about-generif

Genes (200):
A1CF AADAC ABCB11 ABCB4 ABCC6 ABCG5 ABCG8 ACOT12 ACOX2 ACSM2A ACSM2B ACSM5 ADH1A ADH1B ADH1C ADH4 ADH6 AFM AGT AGXT AGXT2 AKR1C4 ALB ALDH1L1 ALDH3A2
ALDH4A1 AMBP ANG ANGPTL3 AOX1 APOA5 APOC1 APOC2 APOC3 APOC4-APOC2 APOH ARG1 ASGR2 ASL BAAT BHMT BHMT2 BOK C2 C3 C3P1 C4A C4BPA C6 C8A
C8B C9 CERS2 CES1 CFB CFHR3 CFHR5 CHPF CLUH CNOT12 COL18A1 CPB2 CRYAA CYP2A6 CYP2A7 CYP2B6 CYP2C18 CYP2C8 CYP2C9 CYP2D6 CYP2E1 CYP4A11 CYP4A22 CYP4F2 CYP8B1
DAG1 DAO DMGDH DPYS EHHADH ENTPD5 EPHX1 F11 F12 F13B F2 F7 F9 FADS2 FGA FGB FGFR4 FMO3 FTCD G6PC1 GATM GBP7 GCKR GJB1 GLTPD2
GLYAT GLYATL1 GLYCTK GNMT GPT2 GYS2 H6PD HABP2 HAO1 HAO2 HGD HGFAC HP HPD HPN HPR HPX HRG HSD17B6 HYAL1 INHBC ITIH1 ITIH3 ITIH4 KLKB1
KNG1 LPA LRP5 LSR MAOB MAT1A MBL2 MGAT4B MLXIPL MST1 MST1P2 MTARC2 MTND4P20 NAT2 NR1H4 NR1I2 OGDHL ORM1 ORM2 OTC PAH PC PCK2 PCSK6 PCYT2
PGLYRP2 PIPOX PLA2G12B PLG PLGLB2 PON1 PROC PRODH2 RAB17 RBP4 RBP5 RGN RP4-608O15.3 RP5-966M1.6 SAA4 SEC14L2 SEC16B SERPINA4 SERPINC1 SERPIND1 SERPINF2 SHMT1 SLC10A1 SLC22A1 SLC22A7
SLC25A47 SLC26A1 SLC28A1 SLC2A2 SLC38A3 SLC39A14 SLC4A2 SLCO1B1 SORD SULT2A1 TAT TDO2 TF TMPRSS6 TMT1A TSKU UGT1A3 UGT1A4 UGT1A9 UGT2B10 UGT2B15 UGT2B4 UGT2B7 UROC1 VTN
